Set: peptidyl-serine modification (GO:0018209)
Species: Danio rerio
Database: FishEnrichr library GO Biological Process 2018
Set type: genes annotated to a Gene Ontology biological process

Genes (51):
akt2l, vrk1, mapkapk3, mapkapk5, prkcaa, camkva, mknk2a, akt2, vrk3, camk1ga, sgk1, camk1b, camkvl, ttbk2b, stk38l, tbk1, prkcg, lats1, lats2, si:ch73-60h1, pnck, prkceb, csnk1g2a, mast1a, mapkapk2b,
camkvb, mastl, prkcz, camk1a, csnk1e, camk1gb, ttbk2a, si:ch73-374l24, csnk1g2b, stk38a, pkn2b, csnk1a1, prkcq, si:ch211-195b13, prkci, ikbke, prkcba, vrk2, mapkapk2a, akt3b, ikbkb, stk38b, prkcbb, prkcea, mknk2b,
sgk3
